RAB4B (Homo sapiens): relations recorded in curated interaction databases

RAB4B interacts with ARHGAP39 (IntAct/BioGRID) [PMID 26496610]; BOLA2 (BioGRID) [PMID 32296183]; BOLA2B (BioGRID) [PMID 32296183]; CDC45 (IntAct/BioGRID) [PMID 32296183]; CHD8 (IntAct/BioGRID) [PMID 26496610]; DAB2IP (IntAct/BioGRID) [PMID 26496610]; DDX39A (BioGRID) [PMID 32393512]; EXOC5 (IntAct/BioGRID) [PMID 25416956, 32296183]; GARIN6 (IntAct/BioGRID) [PMID 32296183]; GDI1 (IntAct/BioGRID) [PMID 28514442, 33961781]; HEXIM1 (BioGRID) [PMID 29845934]; HNF4A (BIND) [PMID 14988562]; HOXB1 (IntAct) [PMID 23621612]; LCOR (IntAct/BioGRID) [PMID 26496610]; MAX (BIND) [PMID 12808131]; NECAP1 (IntAct/BioGRID) [PMID 26496610]; NSF (IntAct/BioGRID) [PMID 26496610]; PARP1 (BioGRID) [PMID 35013556]; PICALM (BioGRID) [PMID 35831314]; PRDX1 (IntAct/BioGRID) [PMID 26496610]; PRPF3 (IntAct/BioGRID) [PMID 26496610]; PRPF6 (IntAct/BioGRID) [PMID 26496610]; RAB14 (IntAct/BioGRID) [PMID 26496610]; RAB4A (BioGRID) [PMID 33961781, 34079125]; RAB7A (BioGRID) [PMID 10329441].
RAB4B interacts with RABAC1 (HPRD) [PMID 10329441]; RABEP1 (IntAct/BioGRID) [PMID 32296183]; RIN3 (BioGRID) [PMID 32552912]; RNF170 (IntAct/BioGRID) [PMID 26496610]; SENP8 (BioGRID) [PMID 35831314]; SFXN3 (IntAct/BioGRID) [PMID 26496610]; SKIC2 (IntAct/BioGRID) [PMID 26496610]; SNRNP200 (IntAct/BioGRID) [PMID 26496610]; TAF11 (IntAct/BioGRID) [PMID 26496610]; TFB2M (IntAct/BioGRID) [PMID 26496610]; TRIM67 (BioGRID) [PMID 36215168]; VPS52 (IntAct/BioGRID) [PMID 32296183].